Transcription factor: ZNF784 (zinc finger protein 784)
Species: Homo sapiens
Database: ChEA3, ARCHS4 co-expression library
Content: the 300 genes whose expression follows the factor's most closely across public RNA-seq samples

Co-expressed genes (300):
ZNF516, DIO3, CTDNEP1, CHCHD10, SRRM4, SEMA6C, FHL3, ZNF865, ZNF787, PERM1, COX6A2, ACTA1, KLHL38, ASB10, STAC3, TMOD4, MYLK2, CKM, SYPL2, ANKRD23, DUSP13B, SMTNL1, TCAP, SMCO1, DYRK1B,
MYOZ1, DHRS7C, FITM1, FBRSL1, EHBP1L1, PGAM2, SMTNL2, PRKACA, PYGM, NELFB, MYADML2, CACNG1, MB, FBP2, TBX1, MYBPC2, TRIM54, DVL1, ZNF358, CASQ1, MED25, RTN2, MPND, ENO3, ISOC2,
LRRC20, DUSP29, SMO, TNNI2, ADSS1, HJV, STK11, ZNF219, SPEG, MIDN, PACSIN3, RPS9, TMEM259, CENPB, TNNT1, LRRC14B, ESRRA, CACNA1S, JPH2, TNNT3, MYOT, WDTC1, MRPS12, AKT1S1, MAP2K2,
CSNK1G2, SLN, BAG6, SCN4A, TRAPPC12, UCP3, ASB2, TELO2, AMPD1, ATP2A1, RPL3L, ANAPC2, SLC2A4RG, ACTN3, TMEM38A, TNNC2, GYS1, PLEKHM2, P2RY11, DDX54, PTOV1, PPDPF, SGCA, FBRS, PSENEN,
MACROD1, NPEPL1, COQ8A, TNNC1, REPIN1, CPT1B, CKMT2, AFF2, RABL6, RXRA, MYH2, SENP3, GSK3A, CAPN15, GRAMD1A, PRKAG3, ZMIZ2, PRR12, JMJD8, PPP1R12C, CHMP4B, TRIM17, LSM14B, LMOD2, PTP4A3,
DCAF15, RAB35, UNC93B1, MAPKAPK2, LMF2, MLLT1, MID1IP1, MYBPC1, NFE2L1, SRL, CPTP, ZNF598, U2AF2, MOGS, LDB3, VGLL2, CLCN1, KBTBD13, MAP7D1, CDC34, ZNF768, UBALD2, RPL13, PPP6R1, SCAF1,
PLPP7, APOBEC2, PBX2, SH3BP5L, ULK1, MKNK2, RPL27, SIX2, MARK2, NOP53, ERF, NRG4, HES4, NRAP, ATP6V0C, OGFR, TXLNB, TRIP10, CLUH, MAST2, ACTN2, MYO18A, OBSCN, SBNO2, MYF6,
NCLN, GNB2, WASH6P, DUS1L, RYR1, MIB2, CAPNS1, CORO6, KLF16, ZNF579, LEMD2, RAB5C, FXYD1, CACNB1, SMPX, TCEA3, MYL1, MYOM2, SMG5, USP19, ARHGDIA, KLHL40, CCHCR1, KIF1C, MYOZ3,
CSNK1D, LRRC39, ZBTB7B, NACC1, MYH7, INPPL1, BTBD2, NT5C1A, SH3BGR, KCNJ12, CCDC106, RNF31, UBE2M, STYXL2, CIC, MBD3, SMYD1, MYPN, ZFAND3, ANKRD2, SHISA4, DNASE1L1, RING1, MYL3, SLC25A10,
GRK2, NAT14, TMEM52, CACNG6, SGCG, POLRMT, TRIM28, SNTA1, MYL11, TPM2, SCRIB, RAB11FIP3, CSRP3, RBM24, KMT2B, TLE5, CALML6, PTPN23, INO80E, SNRNP70, UBALD1, TEPSIN, STRN4, CCDC71, OGDH,
PKN1, MEF2D, PRKCSH, APH1A, CPSF1, ARHGEF10L, MYOM1, MARK4, CARM1, FHOD1, DMPK, NR2F6, MUSTN1, PRPF19, STK40, CEP170B, DGKQ, TRABD, ZNF646, SRF, TRIP6, UPF1, ATXN7L3, SART1, MFN2,
KIAA2013, HSPB6, JPH1, FBXL19, LBX1, KLHL41, PPP1R3A, IRF2BP1, MAP3K11, SHARPIN, MYO18B, PDLIM7, RNF123, ZBTB22, CLASRP, RAPGEF1, ZNF467, ABHD17A, SF3A2, MYH1, ASB12, PGAP6, DUSP26, SLC33A2, CEBPB
